Gene list: GOBP_MEMBRANE_FUSION
Species: Mus musculus
Database: MSigDB 2026.2.Mm, GO biological process
Description: membrane fusion
Exact source: GO:0061025

Members (186):
Abca3 Abhd17a Adam8 Ankfy1 Ankrd27 Anxa1 Anxa2 Anxa7 Arl8b Atl1 Atl2 Atl3 Atp13a2 AU040320 BC051665 Bet1 Bet1l Bloc1s6 Bnip1 C2cd5 C9orf72 Cacna1b Cav2 Ch25h Chmp1a
Chmp1b Chmp1b2 Chmp2a Chmp2b Chmp3 Chmp4b Chmp4c Chmp5 Chmp6 Chmp7 Chp1 Cln3 Cltrn Coro1a Cplane2 Cplx1 Cplx2 Cplx3 Cplx4 Cts3 Cts8 Ctsj Ctsm Dcstamp Diaph3
Doc2a Doc2b Doc2g Dysf Eea1 Epg5 Erc1 Erc2 Fer1l5 Gas6 Gnai3 Gosr1 Gosr2 Grik5 Hace1 Huwe1 Kif5b Lmx1b Lrrk2 Myh10 Myh9 Myof Nectin2 Nkd2 Nsfl1c
Opa1 Pick1 Pikfyve Pip4k2a Pip4k2b Pip4k2c Pla2g4a Pla2g5 Plekhm1 Plekhm2 Prrt2 Rab14 Rab20 Rab2a Rab34 Rab39 Rab3a Rab4b Rab5a Rab7 Rab7b Rab8a Rimbp2 Rims1 Rims2
Rph3a Rph3al Rubcnl Rufy1 Rufy4 Samd9l Sec22b Septin8 Slamf1 Snap23 Snap25 Snap29 Snap47 Snap91 Snapin Snca Snph Sox30 Spg11 Sphk1 Stx11 Stx12 Stx16 Stx17 Stx18
Stx19 Stx1a Stx1b Stx2 Stx3 Stx4a Stx5a Stx6 Stx7 Stx8 Stxbp1 Stxbp2 Stxbp6 Syde1 Syt1 Syt11 Syt13 Syt2 Syt3 Syt4 Syt5 Syt7 Syt8 Syt9 Tbc1d4
Tgfbrap1 Tlk1 Tmem175 Tom1 Tprg1l Trarg1 Trim9 Unc13a Use1 Uso1 Uvrag Vamp1 Vamp2 Vamp3 Vamp4 Vamp8 Vamp9 Vav3 Vcpip1 Vps11 Vps16 Vps18 Vps33a Vps33b Vps39
Vps41 Vps4a Vps8 Vti1a Vti1b Yipf4 Yipf5 Yipf7 Ykt6 Znrf1 Znrf2
